GO term: renal potassium excretion
Species: Sus scrofa
Database: Gene Ontology annotations
Description: The elimination of potassium ions from peritubular capillaries (or surrounding hemolymph in invertebrates) into the renal tubules to be incorporated subsequently into the urine.
Identifier: GO:0036359
Synonyms: renal K(+) excretion; renal K+ elimination; renal potassium ion excretion
Parent terms: is a renal tubular secretion
Aspect: biological process
Evidence codes: IEA electronic annotation

Genes annotated directly (1):
- CLN3 (CLN3 lysosomal/endosomal transmembrane protein, battenin): involved in, IEA
